# nucleolar ribonuclease P complex

Organism: Xenopus tropicalis
Source: Gene Ontology annotations
Aspect: cellular component
Evidence codes: IBA biological aspect of ancestor; IEA electronic annotation

A ribonuclease P complex located in the nucleolus of a eukaryotic cell, where it catalyzes the 5' endonucleolytic cleavage of precursor tRNAs to yield mature tRNAs. Eukaryotic nucleolar ribonuclease P complexes generally contain a single RNA molecule that is necessary but not sufficient for catalysis, and several protein molecules.

Genes annotated directly (6):
- pop7 (POP7 homolog, ribonuclease P/MRP subunit): part of, IEA
- pop5 (POP5 homolog, ribonuclease P/MRP subunit): part of, IBA
- rpp38 (ribonuclease P/MRP 38kDa subunit): part of, IEA
- nfatc1 (nuclear factor of activated T cells 1): part of, IBA
- pop1 (POP1 homolog, ribonuclease P/MRP subunit): part of, IEA; IBA
- rpp21 (ribonuclease P/MRP 21kDa subunit): part of, IBA

Identifier: GO:0005655
Synonyms: nucleolar RNase P complex
Parent terms: is a multimeric ribonuclease P complex; is a nuclear protein-containing complex; part of nucleolus
